Phenotype: Fundus hypopigmentation
Species: Homo sapiens
Database: Human Phenotype Ontology gene annotations
Description: Generalized or focal reduced pigmentation of the fundus, evaluated in the context of skin and hair color. Fundoscopy may reveal a low level pigment.
Identifier: HP:0007894
Synonyms: Decreased fundus pigmentation; Depigmented fundus; Hypopigmentation of the fundus
Parent terms: is a Abnormal fundus pigmentation
Child terms with annotated genes: Absent retinal pigment epithelium (4); Achromatic retinal patches (3)

Genes with this phenotype in their diseases (26):
- TRIM44 (TRIM family member 44): Isolated aniridia (ORPHA:250923, frequent)
- SLC25A15 (solute carrier family 25 member 15): ornithine translocase deficiency (OMIM:238970)
- CHM (CHM Rab escort protein): choroideremia (OMIM:303100, 4/4)
- MC1R (melanocortin 1 receptor): oculocutaneous albinism type 2 (OMIM:203200)
- BLOC1S6 (biogenesis of lysosomal organelles complex 1 subunit 6): Hermansky-Pudlak syndrome 9 (OMIM:614171)
- EPG5 (ectopic P-granules 5 autophagy tethering factor): Vici syndrome (OMIM:242840, 18/27); neurodevelopmental disorder with parkinsonism or other movement abnormalities (OMIM:621506, 6/10)
- LAMB2 (laminin subunit beta 2): Pierson syndrome (OMIM:609049, 1/4)
- OCA2 (OCA2 melanosomal transmembrane protein): oculocutaneous albinism type 2 (OMIM:203200)
- COL4A1 (collagen type IV alpha 1 chain): brain small vessel disease 1 with or without ocular anomalies (OMIM:175780)
- PAX6 (paired box 6): Isolated aniridia (ORPHA:250923, frequent)
- EDNRB (endothelin receptor type B): ABCD syndrome (OMIM:600501)
- SLC45A2 (solute carrier family 45 member 2): oculocutaneous albinism type 4 (OMIM:606574)
- FSD1L (fibronectin type III and SPRY domain containing 1 like): Retinitis pigmentosa 109 (OMIM:621656, 2/6)
- ALDH3A2 (aldehyde dehydrogenase 3 family member A2): Sjögren-Larsson syndrome (ORPHA:816, very rare)
- GPR143 (G protein-coupled receptor 143): X-linked recessive ocular albinism (OMIM:300500)
- MITF (melanocyte inducing transcription factor): Tietz syndrome (OMIM:103500, 11/11)
- KIF7 (kinesin family member 7): acrocallosal syndrome (OMIM:200990)
- TYR (tyrosinase): oculocutaneous albinism type 1B (OMIM:606952)
- GUCY2D (guanylate cyclase 2D, retinal): Central areolar choroidal dystrophy (ORPHA:75377, frequent)
- GUCA1A (guanylate cyclase activator 1A): Central areolar choroidal dystrophy (ORPHA:75377, frequent)
- PRPH2 (peripherin 2): Central areolar choroidal dystrophy (ORPHA:75377, frequent)
- PAX3 (paired box 3): Waardenburg syndrome type 1 (OMIM:193500)
- CACNA1F (calcium voltage-gated channel subunit alpha1 F): Åland Islands eye disease (ORPHA:178333, very frequent); Aland island eye disease (OMIM:300600, 6/6)
- FOXC1 (forkhead box C1): Isolated aniridia (ORPHA:250923, frequent)
- SOX10 (SRY-box transcription factor 10): Waardenburg syndrome type 2E (OMIM:611584, 1/1)
- MTTP (microsomal triglyceride transfer protein): Abetalipoproteinemia (ORPHA:14, occasional)

Genes in whose patients this phenotype was looked for and not seen (1):
- GPR143 : nystagmus 6, congenital, X-linked (OMIM:300814, 0/6)

Further genes annotated to more specific terms (4):
TSC1 GGCX IFNG TSC2
